Organism: Rattus norvegicus
Source: Gene Ontology annotations
Aspect: biological process
Evidence codes: ISO sequence orthology

Genes annotated directly (2):
- Klk14 (kallikrein related-peptidase 14): involved in, ISO
- Serpina5 (serpin family A member 5): involved in, ISO

GO term: seminal clot liquefaction
The reproductive process in which coagulated semen becomes liquid following ejaculation, allowing the progressive release of motile spermatozoa.
Identifier: GO:0070684
Synonyms: semen liquefaction
Parent terms: is a multicellular organismal reproductive process; part of insemination
